DG(22:1n9/0:0/18:4n3)
Homo sapiens, Harmonizome dataset HMDB Metabolites of Enzymes

Link: http://www.hmdb.ca/metabolites/HMDB56262
Set type: metabolite
Association: protein-metabolite associations by manual literature curation
Measurement: association by literature curation

Genes (108):
AGK, AKAP13, ARAF, ARHGAP29, ARHGAP45, ARHGEF2, ARHGEF28, AWAT1, AWAT2, BRAF, CDC42BPA, CDC42BPB, CDC42BPG, CDIPT, CDS1, CDS2, CEL, CHPT1, CIT, DAGLA, DAGLB, DEF8, DGAT1, DGAT2, DGAT2L6,
DGKA, DGKB, DGKD, DGKE, DGKG, DGKH, DGKI, DGKK, DGKQ, GAL3ST1, GMIP, KSR1, KSR2, LIPC, LIPE, LIPF, LIPG, LPL, MOGAT1, MOGAT2, MOGAT3, MYO9B, PCYT1A, PGS1, PITPNM1,
PLCB1, PLCB2, PLCB3, PLCB4, PLCD1, PLCD3, PLCD4, PLCE1, PLCG1, PLCG2, PLCH1, PLCH2, PLCZ1, PLEKHM1, PLEKHM3, PLPP1, PLPP2, PLPP3, PNLIP, PNLIPRP1, PNLIPRP2, PNLIPRP3, PNPLA2, PNPLA3, PNPLA4,
PRKCA, PRKCB, PRKCD, PRKCE, PRKCG, PRKCH, PRKCI, PRKCQ, PRKCZ, PRKD1, PRKD2, PRKD3, RAF1, RAPGEF2, RASGRP1, RASGRP2, RASGRP4, RASSF1, ROCK1, ROCK2, SGMS1, SGMS2, SLC27A1, STAC3, TNS2,
TRPC3, TRPC6, TRPC7, UNC13A, UNC13B, UNC13C, VAV2, VAV3
